Gene list: MP_DECREASED_EAR_PIGMENTATION
Species: Mus musculus
Database: MSigDB 2026.2.Mm, Mammalian Phenotype Ontology
Description: visually detectable dilution of pigment present in the outer ear
Exact source: MP:0011279

Members (12):
Hps6 Oca2 Mc1r Bloc1s3 Hps1 Kit Kitl Lyst Ap3b1 Tyr Mitf Hps5
